positive regulation of vascular associated smooth muscle cell differentiation (GO:1905065)
Mus musculus, miEAA, GO Annotations indirect mature

microRNAs (4):
mmu-miR-221-3p, mmu-miR-149-5p, mmu-miR-193b-3p, mmu-miR-222-3p
